Organism: Homo sapiens
Source: Enrichr library Rummagene signatures
Set type: gene sets mined from supplementary tables of open-access papers
Resource: https://rummagene.com/

Labelled down (23):
HELZ2, MORN1, ABCC2, CAPNS2, CTNNB1, DYSF, KCNIP2, AXIN2, ISM1, CALML5, KARS1, GRIK2, THOP1, ASIC2, TCF7, GUCY1A1, CNTN2, HOXC10, MYOF, TMEM132D, CNNM4, PCSK2, FZD5

Set: PMC6821139-pgen.1008401.s005.xlsx-Down-regulated-Human Blastx Name
Study: PMC6821139
